# Malpighian tubule

Organism: Drosophila melanogaster
Source: FlyBase phenotype annotations (phenotypic class, or the anatomical structure affected)

Epithelial tube with excretory and osmoregulatory roles connected, via a ureter, to the alimentary canal at the junction of the hindgut and midgut. At mid-embryogenesis, there are 6 to 10 cells encircling the lumen, whereas later on, after a phase of tubule elongation, only 2 cells encircle the lumen. There are two pairs of Malpighian tubules: one pair arises from the dorsal part of the hindgut and lies at the anterior end of the abdomen; the other pair arises from the ventral part of the hindgut and lies at the posterior end of the abdomen. Each pair shares a common ureter. The anterior pair is longer than the posterior pair.

Genes whose perturbation gives this phenotype (81):
- aos (argos): aos<hs.PF> PMID:11861476
- Atpalpha (Na pump alpha subunit): Atpα<unspecified> PMID:15347816
- blot (bloated tubules): blot<01658> PMID:10433833; blot<M55> PMID:10433833
- bo (bordeaux): bo<1> PMID:17246866
- br (broad): br<2Bc-1> PMID:28305846; br<2Bc-2> PMID:28305846
- bright (bright): bright<1> PMID:17246866
- byn (brachyenteron): byn<3> PMID:9012492; byn<5> PMID:9012492
- ca (claret): ca<10> PMID:2513253; ca<nd4> PMID:2513253; ca<16> PMID:2513253; 16 more
- cad (caudal): cad<3> PMID:9609826; cad<3> (germline clone) PMID:1537429; cad<2> PMID:9609826
- car (carnation): car<1>
- cl (clot): cl<1>; cl<2>
- cn (cinnabar): cn<2>
- cr-3 (cream 3): cr-3<1>
- crn (crooked neck): crn<yok-EH272> PMID:10502111; crn<yok-EH328> PMID:10502111; crn<yok-EH160> PMID:10502111
- cru (cream underscored): cru<1>
- ct (cut): ct<K> PMID:1821846; ct<C145> PMID:8598295
- dor (deep orange): dor<8> PMID:13137265
- dos (daughter of sevenless): dos<P115> (germline clone) PMID:10882065
- dsp (dispersed): dsp<EH654> PMID:8608920
- ecd (ecdysoneless): ecd<1> (pupal stage P6) PMID:31415125
- Egfr (Epidermal growth factor receptor): Egfr<f6> PMID:8049489; Egfr<top-101> PMID:8049489; Egfr<f24> PMID:11861476; 4 more
- emc (extra macrochaetae): emc<21> PMID:7947322; emc<AP6> PMID:7947322; emc<ip15> PMID:7956831
- fand (fandango): fand<fas-1> PMID:10502111; fand<k04221> PMID:9927461; fand<fas-2> PMID:10502111
- fkh (fork head): fkh<6> PMID:28305430; fkh<1> PMID:28305430; fkh<6> PMID:28305483; 2 more
- fog (folded gastrulation): fog<4> PMID:9609826
- g (garnet): g<50e> PMID:10659786; g<3> PMID:10659786; g<1> PMID:10659786; 11 more
- Hinfp (Histone H4 transcription factor): Hinfp<B> (pupal stage) PMID:34620709
- kar (karmoisin): kar<1>
- kkv (krotzkopf verkehrt): kkv<1> PMID:10502111
- Kr (Kruppel): Kr<2> PMID:22252491; Kr<1> PMID:9755176
- l(2)gl (lethal (2) giant larvae): l(2)gl<4>
- l(3)87Ae (lethal (3) 87Ae): l(3)87Ae<2> PMID:6800878; l(3)87Ae<5> PMID:6800878; l(3)87Ae<7> PMID:6800878; 5 more
- lt (light): lt<1> PMID:2111263; lt<1> PMID:4626394
- mal (maroon-like): mal<1> PMID:2499511
- N (Notch): N<55e11> PMID:11861476; N<55e11> (germline clone) PMID:11861476
- Npc2a (Niemann-Pick type C-2a): Npc2a<unspecified> PMID:17804599
- p (pink): p<snb>
- pbl (pebble): pbl<5> PMID:10502111
- per (period): per<01> PMID:10662674
- pers (persimmon): pers<1>
- pim (pimples): pim<IL> PMID:10502111
- Pka-C1 (Protein kinase, cAMP-dependent, catalytic subunit 1): Pka-C1<B10> PMID:23264735; Pka-C1<MB581> PMID:23264735
- pnt (pointed): pnt<Δ88> PMID:11861476
- put (punt): put<135> PMID:10502111
- ras (raspberry): ras<l1> (heat sensitive) PMID:5274440
- raw (raw): raw<1> PMID:10502112; raw<1> PMID:9286684
- rb (ruby): rb<1> PMID:17246866
- red (red Malpighian tubules): red<1> PMID:17248959
- rib (ribbon): rib<1> PMID:10502112; rib<1> PMID:9286684
- rs (rose): rs<1>
- ry (rosy): ry<2>
- sesB (stress-sensitive B): sesB<1> PMID:20009008
- sf (safranin): sf<1>
- Shc (SHC-adaptor protein): Shc<111-40> (germline clone, maternal effect) PMID:10882065; Shc<BG> (germline clone, maternal effect) PMID:10882065
- shg (shotgun): shg<E17B> PMID:8598294; shg<SHN-1> PMID:8598294; shg<g317> PMID:8598295; 2 more
- shn (schnurri): shn<1> PMID:10502111
- sna (snail): sna<18> PMID:10502111; sna<20> PMID:10502111
- spi (spitz): spi<1> PMID:8049489; spi<2> PMID:11861476
- svp (seven up): svp<1> PMID:11861476
- thr (three rows): thr<k01302> PMID:9927461; thr<k07336> PMID:9927461; thr<1> PMID:10502111
- tim (timeless): tim<01> PMID:10662674
- tkv (thickveins): tkv<7> PMID:10502111
- tll (tailless): tll<1> PMID:3080349; tll<1> PMID:28306126
- trh (trachealess): trh<8> PMID:10502111; trh<1> PMID:10502111
- trpl (transient receptor potential-like): trpl<302> PMID:15695363
- twi (twist): twi<1> PMID:10502111; twi<4> PMID:10502111
- Vha13 (Vacuolar H[+] ATPase 13kD subunit): Vha13<EP3577> PMID:15855386
- Vha14-1 (Vacuolar H[+] ATPase 14kD subunit 1): Vha14-1<SH1248> PMID:15855386
- Vha16-1 (Vacuolar H[+] ATPase 16kD subunit 1): Vha16-1<P16> PMID:15855386
- Vha26 (Vacuolar H[+]-ATPase 26kD subunit): Vha26<j3E7> PMID:15855386
- Vha36-1 (Vacuolar H[+] ATPase 36kD subunit 1): Vha36-1<k07207> PMID:15855386
- Vha55 (Vacuolar H[+]-ATPase 55kD subunit): Vha55<7> PMID:17248986; Vha55<2> PMID:17248986; Vha55<12> PMID:15855386; 7 more
- Vha68-2 (Vacuolar H[+] ATPase 68 kDa subunit 2): Vha68-2<S6> PMID:15855386; Vha68-2<P67> PMID:15855386
- VhaAC39-1 (Vacuolar H[+] ATPase AC39 subunit 1): VhaAC39-1<cho-1>
- VhaM9.7-b (Vacuolar H[+] ATPase M9.7 subunit b): VhaM9.7-b<EY00644> PMID:15855386
- VhaSFD (Vacuolar H[+]-ATPase SFD subunit): VhaSFD<EP2215> PMID:15855386
- Vps16A (Vacuolar protein sorting 16A): Vps16A<ma-1> PMID:17246866
- w (white): w<bf>; w<1> PMID:16453549; w<a> PMID:2542025; 4 more
- wg (wingless): wg<Gla-1>; wg<l-17> PMID:10625542; wg<l-12> (conditional ts) PMID:10625542
- Wow (Weakener of white): Wow<hd1> PMID:7982560; Wow<ems1> PMID:7982560; Wow<γe> PMID:7982560; 1 more
- zip (zipper): zip<2> PMID:10502112; zip<mhc-c1.3> PMID:10502112

Further genes annotated to more specific terms (49):
- Dh44 (Diuretic hormone 44)
- numb (numb)
- mbc (myoblast city)
- Pvf1 (PDGF- and VEGF-related factor 1)
- rho (rhomboid)
- osa (osa)
- sgl (sugarless)
- e(y)3 (enhancer of yellow 3)
- exd (extradenticle)
- S (Star)
- lin (lines)
- cv-c (crossveinless c)
- fcl (foreclosed)
- Alp4 (Alkaline phosphatase 4)
- srp (serpent)
- Trpm (Transient receptor potential cation channel, subfamily M)
- Inx2 (Innexin 2)
- cau (cauliflower)
- bib (big brain)
- sgg (shaggy)
- Gadd45 (Growth arrest and DNA damage-inducible 45)
- mmy (mummy)
- vkg (viking)
- wal (walrus)
- p38b (p38b MAP kinase)
- hbs (hibris)
- insc (inscuteable)
- hkb (huckebein)
- arm (armadillo)
- baz (bazooka)
- crb (crumbs)
- LanB1 (LanB1)
- Pvr (PDGF- and VEGF-receptor related)
- sav (salvador)
- BicC (Bicaudal C)
- for (foraging)
- sog (short gastrulation)
- bly (bellyache)
- puml (pummelig)
- scrib (scribble)
- Ras85D (Ras oncogene at 85D)
- mat (materazzi)
- Ubx (Ultrabithorax)
- CG10939 (uncharacterized protein)
- Fas2 (Fasciclin 2)
- btd (buttonhead)
- barr (barren)
- rols (rolling pebbles)
- hth (homothorax)

Identifier: FBbt:00005786
Synonyms: renal tubule
Parent terms: is a epithelial tube; part of excretory system
Child terms with annotated genes: embryonic/larval Malpighian tubule (9); embryonic Malpighian tubule (41); adult Malpighian tubule (16); posterior Malpighian tubule (6); anterior Malpighian tubule (14); Malpighian tubule segment (8); specialized Malpighian tubule cell (14)
